Organism: Homo sapiens
Source: miEAA, NPInter mature

microRNAs (59):
- hsa-miR-4289
- hsa-miR-3190-5p
- hsa-miR-326
- hsa-miR-1266-5p
- hsa-miR-491-3p
- hsa-miR-3150a-3p
- hsa-miR-136-3p
- hsa-miR-1255b-5p
- hsa-miR-575
- hsa-miR-1294
- hsa-miR-15a-3p
- hsa-miR-2355-5p
- hsa-miR-216a-3p
- hsa-miR-497-3p
- hsa-miR-107
- hsa-miR-4276
- hsa-miR-1226-3p
- hsa-miR-492
- hsa-miR-505-3p
- hsa-miR-583
- hsa-miR-16-1-3p
- hsa-miR-675-3p
- hsa-miR-3192-5p
- hsa-miR-762
- hsa-miR-4310
- hsa-miR-301b-3p
- hsa-miR-30b-3p
- hsa-miR-421
- hsa-miR-3141
- hsa-miR-661
- hsa-miR-141-3p
- hsa-miR-98-5p
- hsa-miR-1285-3p
- hsa-miR-1255a
- hsa-miR-1281
- hsa-miR-612
- hsa-miR-1180-3p
- hsa-miR-513c-5p
- hsa-miR-658
- hsa-miR-424-3p
- hsa-miR-4264
- hsa-miR-15b-3p
- hsa-miR-518e-3p
- hsa-miR-493-3p
- hsa-miR-185-3p
- hsa-miR-1182
- hsa-miR-379-3p
- hsa-miR-93-3p
- hsa-miR-218-2-3p
- hsa-miR-4253
- hsa-miR-330-3p
- hsa-miR-301a-3p
- hsa-miR-22-3p
- hsa-miR-195-3p
- hsa-miR-4311
- hsa-miR-30c-1-3p
- hsa-miR-103a-2-5p
- hsa-miR-147b-3p
- hsa-miR-767-3p

microRNA set: PGS1
